# ALG10B

Organism: Homo sapiens
Source: miEAA, NPInter mature

microRNAs (2):
hsa-miR-6835-3p, hsa-miR-330-3p
